Organism: Homo sapiens
Source: Harmonizome dataset DGIdb Drug Targets 2026
Set type: drug
Association: protein-drug associations by data aggregation and curation
Measurement: association by data aggregation

Genes (7):
NCSTN, PSEN2, PSENEN, APH1B, GLUL, APH1A, PSEN1

Gene list: GSI-136
Link: https://dgidb.org/results?searchType=drug&searchTerms=GSI-136
